# Methdilazine H1-Antihistamine Action

Organism: Rattus norvegicus
Source: SMPDB, Enrichment Map gene sets
Note: members projected from human orthologs

Genes (7):
- Gnaq (G protein subunit alpha q)
- Hrh1 (histamine receptor H 1)
- Prkcb (protein kinase C, beta)
- Gnb1 (G protein subunit beta 1)
- Plcb1 (phospholipase C beta 1)
- Nfkb1 (nuclear factor kappa B subunit 1)
- Itpr1 (inositol 1,4,5-trisphosphate receptor, type 1)

Identifier: SMP0059730
